Set: Tic disorder
Species: Homo sapiens
Database: Enrichr library DisGeNET
Set type: genes associated with a disease
Resource: https://www.disgenet.org

Genes (14):
CD24, DNAJC13, DRD4, ECT2, HSPD1, HTR2A, INS, MAP2K7, OFCC1, PRKCI, PROM1, SIX1, SLC6A3, VIM
